# C20orf4

Organism: Homo sapiens
Source: Enrichr library BioPlex 2017
Set type: proteins that physically interact with the named protein or belong to its complex
Resource: http://bioplex.hms.harvard.edu/

Genes (14):
- EFTUD2 (elongation factor Tu GTP binding domain containing 2)
- ZNHIT2 (zinc finger HIT-type containing 2)
- MICA (MHC class I polypeptide-related sequence A)
- KIAA1143 (KIAA1143)
- SLC7A6OS (solute carrier family 7 member 6 opposite strand)
- TSSC4 (tumor suppressing subtransferable candidate 4)
- ECD (ecdysoneless cell cycle regulator)
- SNRNP40 (small nuclear ribonucleoprotein U5 subunit 40)
- GHDC (GH3 domain containing)
- DDX23 (DEAD-box helicase 23)
- SNRNP200 (small nuclear ribonucleoprotein U5 subunit 200)
- KLHL36 (kelch like family member 36)
- EAPP (E2F associated phosphoprotein)
- PRPF8 (pre-mRNA processing factor 8)
